Organism: Candida parapsilosis CDC317
Source: Gene Ontology annotations
Aspect: cellular component
Evidence codes: IEA electronic annotation

Genes annotated directly (2):
- ERG9 (bifunctional farnesyl-diphosphate farnesyltransferase/squalene synthase): located in, IEA
- HMG1 (hydroxymethylglutaryl-CoA reductase (NADPH)): located in, IEA

Further genes annotated to more specific terms (24):
CHO1, CPAR2_203630, CPAR2_208520, CPAR2_212080, CPAR2_212100, CPAR2_402130, CPAR2_403240, CPAR2_602670, CPAR2_602790, CPAR2_802970, CPAR2_803070, CPAR2_806600, CWH41, CWH43, DPM2, ERO1, MCD4, ORM1, PMR1, PMT1, PMT2, PMT4, SEC62, SPT14

GO term: nuclear outer membrane-endoplasmic reticulum membrane network
The continuous network of membranes encompassing the nuclear outer membrane and the endoplasmic reticulum membrane.
Identifier: GO:0042175
Synonyms: nuclear membrane-endoplasmic reticulum continuum; nuclear membrane-ER network
Parent terms: is a membrane; part of endomembrane system
Child terms with annotated genes: endoplasmic reticulum membrane (25)
